# JUN

Organism: Mus musculus
Source: Enrichr library JASPAR PWM Mouse 2025
Set type: genes with a predicted binding motif of a transcription factor near the promoter
Resource: https://jaspar.elixir.no/

Genes (2499):
Ripor2, Trpc5, Pip5kl1, G6pc1, Slc9a8, TAS2R14, RBMY1D, Nr2c2ap, Npr2, Anxa10, Il22ra1, Or6c75, LOC112694756, Cirbp, Kcng4, Ppp1r10, Tmem52, Gbp2, Erh, Ercc1, Spata32, Fam184b, N4bp2l1, Gfpt2, Ctsz,
Cldn15, Dot1l, DNAH7, Klhl20, Prph2, Hrct1, OR2A1, Nlrp9b, Agtpbp1, Zpbp2, Pafah2, Cyp26b1, Sulf1, Slc9a7, Gas7, Cdc42se2, Hmx3, Glo1, ERVFRD-1, Gps2, Pi4kb, Rpgrip1, Pld3, Wtap, OR4X2,
Fcrlb, Fscb, Cdc7, Gm14569, OR4C45, P4ha3, Ocel1, Sytl1, Nfilz, Or10g3, Ddx59, Ear3, Slc15a3, Tmeff2, Caly, Mvp, Grpel2, Adam29, Hsd3b7, Krt77, Siglecl1, Mtbp, Trim38, Slfnl1, Cd300lb,
Sack1g, VN1R4, Rmc1, Tmem213, Ranbp1, Myrip, Zbtb3, Ube2f, Dph7, Gramd4, Elmod3, Rbm19, Plekhm1, OR10K1, Ap3b2, Dlc1, Tmem35b, Yipf7, Ankrd37, Gpr65, Ezh1, Slc24a4, Zfr2, Cep295, Gpr19,
Luc7l3, Acbd5, H2ap, Myo6, Nars2, Dynlt2b, Tnfrsf8, Nnt, Procr, Adrb3, Cbln1, Mtx3, Nup210l, Pstk, Entpd2, Tmem79, OR4C16, SLC5A4, Aarsd1, Seh1l, Lpin3, Exoc3l4, Cox7b2, Rin1, Slc25a19,
Havcr1, Ddit3, Sncg, Sdcbp2, Atg9b, Yipf6, Igsf10, Or2ag2, Garin1a, Trhr, Mark1, Pdrg1, Hilpda, Zfp661, SLC22A9, TPD52L3, Cytl1, Trim37, Clec7a, Itih4, Slc20a1, Eif4a3, Nipal1, Smim32, Cyria,
Tmc6, Srek1ip1, Ciroz, Fpr2, Usp48, Nanos1, Insl6, Kat5, Gas2l2, TRIM6-TRIM34, Zan, Trim43b, Csrnp3, Mt4, Ap1g1, CTAG1B, Ptrhd1, Lamc2, Pag1, Rtn4, Gba1, Rab33b, Arl6ip4, Nxpe4, Sp8,
Pofut2, OR2T5, Sucla2, Slc7a8, Ltbp3, Apex1, Edn3, Cacng1, Ano2, Ppme1, Fam107a, Sstr2, Apoa2, Emp1, Or51b6, Fdcsp, Akr1c6, Clec10a, OR7G2, Slc31a1, Cela3a, Prdx1, Or51a7, Asprv1, Ngb,
Coq8b, Morc4, Cyth4, Pate1, Prps1l1, Ctnnd2, Baalc, Pomc, Rdh13, Mtln, Sycp2l, Tbcel, Bcl10, Rpl22l1, Cd207, Kcnip4, Ms4a15, Arrb2, Slc22a13, Dgcr2, Mab21l4, Gnao1, Glrx3, Myl6b, Cdc5l,
Fgf21, Krt19, Lhcgr, Ly9, Ptpn23, Hpcal4, Pcolce2, Ankle2, Bmp10, Psmd4, SPIN2B, Dnmt3l, Scn4a, Fam120a, Col2a1, Lif, Lifr, Tnp2, Galns, Gpn1, Hint3, St6galnac6, Cox5b, Neil3, Plin2, OR1A2,
Cdk2ap1, Gal3st3, Prkab1, Krt33a, Mrpl20, Afap1l2, Golgb1, F12, OR7E24, Hgsnat, Zscan25, Lpar2, Kdm4c, Sema4c, Csf3, Scoc, Ncapg2, Or1r1, Ndfip1, Myh14, Scg2, Ccdc154, Gucy2c, Fam3b, Dhx34,
Nox4, Sync, Ncr1, Or2h1, Spata4, Gbp4, Endou, Spam1, Cttn, Klk12, Adam20, Pnoc, Dnaaf3, Anp32e, Plekhg4, Rab3c, Adam12, Dapk3, Cdhr5, Bbs12, Sult2b1, Ubash3b, Raet1e, Hs6st2, Tor1aip2,
Atf4, Sass6, Nrxn3, Ddx56, Ppp2r1b, Fam98b, Irf2bp1, SLFN11, Siglece, Rbm17, Dux, S100a14, Strc, Gpr3, Zmiz1, Slc4a9, Cd5l, B3gat2, Mmp12, Srarp, Pcdhb5, Btbd10, Ugt1a6a, Nars1, Col15a1,
Ubqlnl, Stat6, Thoc6, Sgsm3, Dguok, Clec1b, OR5P2, Krt26, Ncan, Tmf1, Scnn1b, Fxyd4, Polg2, Dmap1, Irf7, Arpc1a, OR5H15, Tmem17, Cfap161, Lzts3, Tlr9, Dusp8, Eif1, Plagl1, Eif2b4,
Ass1, Klhl5, Slc26a1, Or5b12, Dmtf1, Serpinb6a, Cxcl10, Mdk, Cped1, Sim1, Klhdc8b, Gmppa, Palm3, Cdh9, Pnrc1, Cenpp, Nanos2, Otog, Zkscan7, Taf2, Enpp7, Retn, Ptx3, Xpnpep1, Spaca9,
Tatdn1, Rnf215, Gata4, Kitl, Hgh1, Hfe, Slc9a9, Ttc6, F11r, Snapc2, Or4f17, Msr1, HLA-DMB, Vgf, Cox5a, Usp30, Vstm2b, Mipep, Gimap1, ZNF721, Nlrx1, Pld4, Micall2, Or10a2, Usp32,
Dedd2, Chac1, Zdhhc6, Scd1, Clstn1, Rtn4ip1, Cela1, Neurl3, Trim69, Dhrs1, B3gnt6, Prr5, Ikbke, Tom1l1, Mapk1, Tmem235, Mss51, Cadm3, Pbld1, Sesn1, Mok, REG1B, Fbxo40, Nagk, Trim15,
Dmd, Klk1, Or4e1, Tmem205, Tgif2, Zfp775, FAM90A19, Picalm, Fabp6, Arsa, Ccdc81, G6pc2, Ano8, Chordc1, Or51g1, Cdh15, KRT6C, Actr1b, Crygs, Nupr1, Trappc5, Slc30a8, Kctd16, Hamp, Npy1r,
Pla2g4d, Fam167a, Exog, Parp10, FAM9B, Rdh5, Snf8, Gramd1a, Abcf3, Aloxe3, Ccl8, Bpifa1, Rreb1, ISOC2, Map2k3, Esd, Mpzl3, Pou3f2, Taar1, Mcemp1, Fam222b, Nfatc1, Fcgrt, Pdlim4, Dbx2,
Mei1, Mocos, PRAMEF7, Cd7, Apoc4, Fbxo17, Zfp771, Prss2, Dbndd2, Pou1f1, YY1AP1, Mmab, Stpg3, Serpina6, Tm4sf1, KRTAP13-3, Ewsr1, Agk, Utp11, Axl, Or10q1, Tgfbr2, Pdcd6, Ppp1r11, Rbm18,
Egfl7, Vwa1, Ifnl2, Masp2, Bltp1, Bdnf, Ccdc188, Dapp1, Sepsecs, Lrig1, Fam180a, Slc13a2, Dnai3, Gdnf, Myh1, D130043K22Rik, Upp1, Akain1, Pdlim2, Il9, Filip1, Sbk1, Pde3b, Rps23, Grb7,
Ttc39c, Krtap11-1, Yipf1, Crym, Duoxa1, Lcn9, Sptbn4, Bbs7, Gjc2, Gnrh1, Cd209b, Prkcsh, Rps14, Il11ra1, Stmn4, Ak1, Awat1, KRTAP4-5, Zfp385c, Ccdc160, Golt1a, Or8b12, Agxt, Ncoa3, Zfp407,
Dpp3, Cibar2, Ormdl2, Gast, Alkal1, Cd300lg, Grin3b, Plekha5, Frmpd4, TAS2R1, Trpv3, SFTPA2, Tada3, Akap17a, Pde4c, Antxr2, Pnkd, Fam98a, Dusp13a, Ppp1r18, Selenow, Frem3, Oas3, Lyg2, Mrps18a,
Derl3, Fbln5, Mael, Adcy4, Tmem175, Fam217a, Efna2, Pla2g6, KRTAP10-11, Slc5a9, Acot1, Galntl5, Rag1, Bcat1, Ptger1, Creb3l3, Tfdp2, Tubb4a, Jsrp1, Zc3h12a, Syt12, Dhrs7, Tmc5, Or5d18, Laptm5,
Or51s1, Gpa33, Csnk1a1, Nkrf, Cxadr, Rps6kc1, OR5A2, Abt1, Clec12a, Mmachc, Mfsd2a, Mrpl41, Aspg, Kptn, Muc17, Tm4sf19, Ifi35, Evc2, Ccni, Slc12a5, Sh3rf2, Ptbp1, DYNLT1, Hmces, Vamp3,
Pnma8b, Nr1i2, Mfsd12, Mrln, Gzf1, Rpl22, Xiap, Hook2, Ubr4, ZG16B, OR51T1, Prss53, Gabarapl1, Gpr153, Tnni3, H4C15, Lix1l, Fzr1, Stk32c, Sec14l2, Lin37, Dkkl1, Gml, Or8u3, Tlcd4,
UTP14C, Zfp641, Klf9, Oxct2a, Cfap68, Il36b, Fam174b, Lrrc27, Tnfsf13b, Cd48, Tab1, Plaur, Vsig2, Ankrd24, Tmppe, Lactb2, Cdpf1, Or52e5, CENPS-CORT, Zc2hc1b, Tnr, Erich6b, Stip1, Ephx4, Fgl1,
Syt14, Grxcr1, Or5au1, Senp2, Hsd17b11, Zfp239, Fbxl2, Prkar1b, Rlig1, Usp20, Nppa, Rtp1, Lrrd1, Stk4, Ablim1, Lnp1, ZNF892, Zcwpw2, Tmem150a, Hal, Hoxc4, Egflam, Dusp19, Nxf2, Loxl4,
Sectm1b, Tcf7, Scimp, H2bc13, Ttr, Kynu, Nucks1, Matk, Gja1, Vps33a, Foxi1, Pcdhgc5, Spacdr, Klrb1, Krt84, Ceacam19, Lrrc4c, Aktip, Cspg5, Fbxo34, Hmga1, TAS2R10, Hmox2, Slc17a4, Gxylt1,
Zscan21, Rab44, Pzp2, Mthfr, Dennd1b, Zfp706, Ifi44, Naalad2, Tmem52b, Desi2, Tex13d, Rhoc, Etnk1, Crisp2, Mbd4, Aldh1a1, Zfyve21, Ifi211, Map2k6, Nfyc, CTAGE9, Pacsin1, Suz12, DEFB4B, Polr3d,
Ccdc68, Spop, Gdf15, Tecpr2, Cyp1a1, Prdx4, Lrtm2, Stx11, Pcsk6, Gatad1, Sorcs3, Ccl27a, Atp6v1e1, Klrc1, Usp39, Enthd1, Syce2, ZNF45, Mtarc2, Fam133b, Itprid1, TSSK1B, Snapin, Mmp7, Rps6kl1,
Lpcat1, Odam, Prokr2, Mri1, Hsp90b1, Fa2h, Cela2a, Ppp4r1, Tbx22, Defa6, Insl5, Ptafr, Otos, Bpifb3, Camk4, Uqcrfs1, Sycp3, Rpl14, Nap1l2, Stpg4, Plppr2, Plcb2, ST20-MTHFS, Sema7a, Csta1,
Accsl, Skic2, Dhrs2, Nucb1, Aars1, Clec1a, Mrm2, Dclre1b, Syngap1, Plpp1, Cnot12, Vcam1, Nfkb2, Lipf, Vps18, Ap5b1, Alox5, Rsu1, Ccdc182, Mtmr14, Il17f, Brd7, Trp53inp1, Grm3, Myh7b,
Csrnp1, Zfp516, Sgk3, Cdc14a, Hus1, Rbm15, Aqr, Adcyap1, Glb1l3, Dsg1a, Myo3a, Btk, Fosl1, Inip, Cacna1d, Tmem116, Rnf133, Fndc11, Cby3, Rcbtb2, Ccdc57, Plpp7, Ghrhr, Dgat2, Tgif1,
Gigyf1, Smim33, Tpsb2, ZNF724, Gpr15lg, Nav2, Vti1a, Sertm2, Pomgnt2, Dlk2, Hsf2, Ttf2, Flg, DEFB105B, Ip6k1, Or5m11, Plin1, Pla2g10, Frrs1l, Nps, ZNF780A, Tex55, TCL1B, Ppm1d, Armc12,
Shoc1, Mrpl18, OR14C36, SERPINA3, Or6k2, Or2c1, TAS2R16, Tmt1a, Gsdma, Spata31h1, Pth2r, Sh3yl1, Tafa2, Prl, Cwc22, Cep164, Tdrd7, Hgd, Entpd4, Or5d3, Nhej1, Dnm2, H1f8, Gjb1, CIST1,
Snx17, Fgl2, Rdh16, Ola1, Slco2a1, DEFB113, ZNF384, Erln, Grk1, Eif2ak4, Nudt19, Wasf2, Uts2b, Cdca8, OR7A17, Sbds, Pikfyve, Dnah8, Or5al1, Mff, Cep57l1, E4f1, Ttc1, Zswim4, Ascl3,
Uba3, Mcub, Sos1, Rab17, Ankrd33, Havcr2, Atp6v1b1, Or5b3, NLGN4Y, Gprin2, Sele, Fmnl3, Rcan1, Mcoln3, Adck5, Relt, Cpsf6, OR5AC2, Tpte, Artn, Lrrc74a, Smlr1, Tafa4, Cbx1, Spmip4,
Capza1, Chrng, Ube2s, Trappc2l, Galp, Anapc7, Hsd17b4, Cimip2b, Ifit1bl2, Or4k1, FPGT-TNNI3K, Nup62, Tex19.1, Plekhb2, Aplf, Myo7b, Cxcr1, Nme4, Ovgp1, Gpnmb, ZNF845, Pla2g1b, Rassf6, Pmvk, Clec2d,
Fbln7, Cinp, Nkx2-9, Creb3l4, Usp50, Or10c1, Fxyd2, Krtap5-2, Folr2, Laptm4a, Tenm4, Cd300lf, Mrps18b, Plekhg5, Otor, Banf2, Socs5, Cimip1, Pvr, Zbtb38, Tspan3, Lztr1, Krt5, Tpbg, Samd11,
Csdc2, Arl14ep, Capn3, Septin9, Ocrl, Itm2a, Cidec, Tspan17, Pkn3, Arfgap1, Fibp, Capn13, Rfx3, OR4A16, Carns1, MORC2, Nrdc, Mgst3, Senp1, Zfp672, Tpd52l2, Lama2, Pik3c2b, Gsdmc, S100a9,
KRTAP13-2, Cp, Acsl5, Ndufv1, Dcdc2b, Tank, TCP11X1, Uba2, Tgfb3, Osgin2, Crabp2, Gpr87, Kmt5b, Adgra1, Bmpr1b, Hsbp1l1, Ldlrad2, Hsd17b2, Wdr49, Cox20, Sspn, Ces4a, Ahr, ZNF688, Doc2a,
Milr1, Pex26, Efr3a, Ttpal, ZNF248, Prpf18, Hint1, Snrk, Nicn1, C2cd3, Greb1, Prss51, Kcne1, Slc44a5, Tbk1, Or52d1, Muc5b, Spns1, Ark2n, Nr4a3, Ephx2, Nat8, Abcd4, Slc25a23, Chst15,
Bcl7b, Anxa9, Sv2c, Tjp2, Gstp1, Dusp22, Heatr3, Zfp382, Nod1, Acd, SPINK9, Tet1, OR4C6, Mrps31, Smco4, Ppp4r3c1, Csf1r, Dusp21, H1f1, Dhrs7c, Wdtc1, Adgrf4, Oas1b, OR8G5, Emc1,
Six5, Apol6, Plekhn1, Nt5m, Lmo3, Gkn1, Mrpl4, St6galnac1, Bhmt2, Tnfaip3, Tor4a, Srgap2, Liat1, Bpifc, Cnksr1, Ap1m2, Tbc1d24, Mrto4, Sh2d1b1, Mrps2, Sh3rf1, Mpeg1, Rnf207, Grem2, Rab37,
Mmrn2, Cycs, Tcap, Zfyve26, Dchs1, Ebi3, Spaca7, Mccc1, Ca6, Stc1, Cacfd1, Efcc1, Abcb8, Ttc16, Aldh1l2, Or52b2, OR7D4, Mroh7, H2ac4, Sparc, Ptgds, Potefam1, Retsat, Galnt18, Mto1,
Arhgef2, Usp7, Fastk, Bcam, SERPINB3, Slc34a2, En2, Alkbh6, Clcnka, Tmem270, Elp5, Ndufa2, Gzmb, Zc3h8, Fam186a, Ddx24, Prss27, Acoxl, Uri1, Slc25a41, OR8H3, Dhx8, Mageb2, LPA, LRRC37A2,
Btbd19, Capn8, Tead2, Madcam1, Gnpnat1, Gna15, Myo7a, Rnf138, Ddx18, Slc41a3, Osgep, Ibtk, Tmem210, Amtn, OR4C46, Pmch, Fsd1l, Midn, Tnfsf13, Nhlh2, C5ar2, Fam187b, Susd5, Arhgap25, Polr2c,
Rgs20, Ccl2, Clec4f, Gprc5d, Usp47, Spink6, Togaram2, Tbx2, Nmnat3, Nup93, H2al3, Gpam, VN1R5, LOC107987479, Fnbp4, Gfra4, OR51C1, Dyrk4, Blvrb, Mpped2, Clcn4, Ercc6, Prkcg, Suclg1, C1qtnf5,
Slc68a1, Copg1, Tcf20, Oga, CCL21, Ccdc91, Apobec2, Olfm3, Cox7a1, Tpd52, Slc27a2, Evi2b, Or6k6, Hemgn, Or9i1, Ambn, Gtpbp2, Ky, Zfp385b, Morn3, Pde6b, Dynlt4, Cnrip1, Smug1, Tchhl1,
Nrgn, Cfap92, Plscr1, St3gal4, Syt8, Gsr, Ccdc42, Dpep1, Tysnd1, Atp11c, Il9r, Hey2, Ccl28, Tagap, PRR23B, ZNF561, Igbp1, Tmem156, Hrk, Abcb5, Klrk1, Jph3, Zp2, Cntf, Spryd7,
Btbd6, Aplnr, OR2AJ1, Myh15, Bcl2a1a, Fanci, PWWP4, Spats1, Utp23, Tbce, Ercc6l, RFPL4AL1, Gne, Lypd3, Or5ap2, Eri3, Cnbd1, Id1, Sox9, Fam187a, Zc3hc1, Pskh1, Idi2, BOLA2B, Card9,
Gclc, Nudt11, Rnaseh2b, Cuedc2, Sack1h, Cldnd2, Prdx5, Per2, Or51d1, Rhbg, Spag9, Psmc6, Lynx1, Pgls, Tmem33, Slco4c1, Cyp2s1, Klrg1, Psma1, Ang, CES2, Rit2, Tspear, Nhsl3, Scgb3a1,
Or10a3, Gcsam, Ccr7, Ung, Cdc42ep2, Rbm47, Plekhg3, Glrx5, Atf3, Ly6l, Apom, Hcn2, Acta1, Dytn, Oc90, Mmp13, Rnaseh1, Mpp3, Ehhadh, NOMO3, Dpm3, Plp2, Antkmt, Ptdss2, Phka2,
Cpne6, Abcb9, CALML5, Dab2, Bbs1, Uts2, Nlrp3, Kng1, Acsbg2, SULT1C4, Mgam2-ps, Irag2, Lrtm3, Fscn2, Fmo4, Gpr173, Vbp1, Chd6, Magea10, Gtf3c6, Dzip1l, Coq4, Faap24, Scnn1g, Gal3st1,
Tgm2, Or4b1, Slc6a20b, Drc11l, Rnf19a, Slc30a6, Ifna7, Cd5, Dusp28, Lonp1, Plaat1, Tmc8, Eif1ax, Mtcl3, Cfap300, Plcb4, Twnk, Ptrh1, Sgms2, Gorab, OR56B4, ZNF233, Cyp8b1, Or51f1, Tomm70a,
Or10g9, SERPINA1, Slc35e4, Commd4, Tceanc, Scyl2, Rhoq, OR5J2, Sumf2, Srxn1, Aldh3b2, Adgra2, Rora, Henmt1, Rskr, Ctc1, DEFB132, Tnnt2, Klhl12, Cyp27b1, Or4c12, Atp10a, Slc48a1, Cfap90, Pou2f3,
Or4c15, Rdx, Ces1g, Cdh17, Sil1, Ano1, Actl10, Stard10, Or2d2, Gak, S100a3, Smox, CD8B2, CLDN34, Calca, Nfe2, Fam111a, Vwa5a, Krt80, Cyb561, Ddb1, Sec14l3, Tbc1d10c, Elovl2, FCGR2C,
Fbxo43, Or6s1, Vps72, Trem1, Klk10, Tex11, Hopx, Or8d1, Msrb1, Fcrl1, Polr1e, Plac8, Or2y1, Chd8, Acad10, Pkmyt1, KRTAP4-12, Hoxc8, Smcr8, Emp3, Mtch2, Gdpd4, Irgc, Smim19, Plvap,
Blmh, Nrarp, Olfml1, DYNLT2, Troap, Irak1, Pappa2, Nlrp2, Aunip, Il13, Ephx1, Myom3, Ddx39a, Cwf19l2, Or10ad1, Pcdha3, Bgn, Brdt, LILRB5, Faf2, Tbrg1, Drc3, Ptcra, Hacl2, Ptch2,
Nub1, Tdrp, MS4A6A, Acadvl, Nodal, Epb42, Kmt2d, Cks1b, Zfp36l1, Scaf1, Mtx2, Zbtb43, Nusap1, Cxcl3, Grip2, Tppp2, Ferry3, Arhgap32, Cd209a, Iqck, Fgb, Trim5, Lipm, Lgals12, Atp2c2,
Celf6, Mroh9, Vwce, Fxyd1, Pank3, Or1n2, Slc25a46, Selenop, Cdsn, Ermap, Tmx2, Astl, Ebpl, Egfl6, Tbc1d9b, C3, Zfp512, Eprs1, Ppip5k1, Dnajc4, Fsd1, Pole2, Itgal, Ube2e3, OR10H2,
Or6b3, Gabrr1, Pck1, Gpatch2l, Ssu72, Arhgef10l, Slc4a10, Sftpd, Fcer2a, Eml1, Or52n2, Insc, Uxt, Krt39, Crispld2, Plpp6, Casp1, Gamt, Rnf183, Vav3, Ca3, Odaph, Pofut4, Myoz2, ATP5MGL,
Or4d10, Scart1, Or51e2, Asb17, Or8k1, Ten1, Xrcc3, ZNF160, Efnb3, Tmem221, Lyrm7, Washc5, Wdr33, Acbd7, Vdac1, Cib4, CYP3A5, Csnk1g3, Sft2d1, Pcdhb16, Cul5, Trim26, Gtf2h4, Ube2v2, Slco2b1,
Cylc2, Muc16, Ufm1, Ccl7, Nme1, Ssb, Mtch1, Ric8b, Serpinb12, Tmem273, Muc20, Lin52, Inpp5e, Pdia6, Ubxn8, Saa4, Prr14l, Dido1, Cd164l2, Acaa1a, Ppbp, Lrrc51, SLCO1A2, Cryba2, Arl4d,
Nt5dc3, Il36g, Nnmt, Dpep2, Vtcn1, Suco, Xrn1, TAAR8, Ostn, Bpifa2, Nrde2, Slc8a2, Ubtfl1, Spag11a, Hcrtr1, Pvalb, Fkbp6, Tmem132b, Tmem278, Prop1, Ly6g6f, Crygn, Slc22a12, Clcf1, Cyb5r2,
Dnase2b, Rnase12, Denr, Clec2l, Mmp25, Akt1s1, Gabre, Ccr5, Cd200r1, Tas1r1, Cnot7, Rerg, Trmu, Abhd16b, Gpr149, Lrtm1, Cnot6l, Rtn3, Tbc1d17, Epha10, Sypl1, Pla2g5, Ccdc92b, Sun3, Evi5,
CLEC4C, Cdca3, Ccdc90b, Lce1m, Rundc3b, Sult2a1, Fbxo46, Insr, Inka1, Tcea2, Metap1, OR5W2, Alpk1, Shcbp1l, Ahi1, Usp29, Clcn6, Tafazzin, Wfdc8, Mybph, Agxt2, ZNF226, Or2w1, Gsx2, Xirp2,
Obp2b, Cxcr5, Sftpb, Glipr1l1, Uchl3, Ipo5, Arhgap1, Poc1a, Gnat1, Arhgef16, Xkr8, Atl3, Psma7, Eaf1, Lrrc71, Kmt5a, Acot9, Cimip2c, Ccdc117, Msantd5, Ppp1r27, Akt2, Kcnh8, Mtg2, Tmx1,
Iftap, CYP4F22, Tmem54, Msmb, Rrad, Gnat2, Spata17, Pcgf3, Intu, Urad, Sdr42e2, Tmem144, Rras, Slc2a7, Nfkbie, Tex51, Cabin1, P2ry14, Rnf7, Tspan32, Mrc2, Cdh18, Ucn2, Cd24a, RNF113A,
Tas2r146-ps1, Trmt2a, Or2a14, Lrrc26, Dspp, CFC1B, MUC3B, Sod3, Angel1, Mars2, Trappc3, Ltf, ZNF605, Lipi, Slc28a2, Mydgf, Tmco4, Tmem260, Depdc1b, Zbtb12, Percc1, Get3, Degs1, Mocs2, Tmem179,
Aldh6a1, Kctd11, Aurkaip1, OR5P3, Diras1, Sdr42e1, Aldh3a2, Pcmtd2, Ccdc27, Cryba1, Pam16, Casp12, Ncbp3, Msln, ZNF34, Hif1a, Klc1, Slit3, Uba7, Abca8b, Ackr2, Smim23, Sumo2, Htr5a, Rhobtb1,
Ccr6, Ndufb9, Lrrc73, SMIM47, Rap2a, Ptprr, Fan1, Tmem204, Ankmy1, Fgd4, Cops3, Lrrc9, Pkm, Gemin8, Lad1, Bpnt1, Atp13a2, Agbl4, Dnajc25, Scp2d1, Aacs, Kcnk18, FAM25G, Nhlrc1, Hnrnpl,
Plscr3, Glb1, Or8d2, Sephs2, Gadl1, Acot4, Ppp2r2b, A2m, Hapln2, Nup155, Tmem128, Xpnpep2, Anxa1, Dppa5a, Cacul1, SLCO6A1, Tln1, Trim32, Manbal, Sh2d3c, Npas1, Dus4l, Anpep, Gnpda1, Garin5b,
Rnf186, Cd320, Cd1d1, Smim35, Snupn, Zmynd10, Nlrp1a, Tmem177, Cox4i2, Kcnj15, Ermard, Pkn1, Klc3, Ccdc62, Kprp, Snx7, SSX4B, Prkar1a, Wscd2, Polr1b, Eif3j1, Or2l13, Lmbr1, Slc22a16, ZNF839,
Rps6kb2, Mrpl21, Trim16, Mctp2, C1qtnf1, Atp8b3, Champ1, Ccdc28b, Lsp1, Zfp526, Mrpl30, OR5K4, Msantd2, Ash2l, Il6ra, Rpgr, Pnpt1, Tinagl1, Fmo1, Syne3, Nlrc4, Alyref, Rap1gap2, Oscp1, Tac1,
OR2AP1, Chia1, Lgals3, Dnah12, Igfbpl1, Sts, Stil, Myadm, Ccdc28a, Slc17a3, Pla2g2e, Leprot, Satl1, Trim54, Mmp11, Tnfaip6, Crb3, Plp1, Tepsin, Zp3, Tmpo, Smim30, Aoc1, Lgals3bp, Shbg,
Il36a, Fam13c, Rpl29, Rmdn2, Ap3m1, Morc1, Ip6k2, Rgs14, Sertad2, Bpifb6, Hpgd, Fbxw20, KRTAP4-3, Itpripl1, Slpi, Asic5, Tmbim1, Unc45b, Ddi1, Slc39a10, Txk, Pkd1, Akr1b10, Atp13a3, Or8k3,
Nmnat2, Phf24, TAS2R13, Mapk9, Nol6, Txlnb, Fam135b, Hprt1, Hcfc1r1, Gabrp, Plbd2, Cnot8, Max, Fut7, Agbl2, Nup35, Ctsf, Cracr2b, Zik1, Ern1, Slc35f6, Plcxd2, Pcdha4, Clpsl2, Tspan2,
Xylt1, Glyat, Sh2d4b, Rangrf, SERHL2, Atosb, Nectin3, Pde1c, Dus3l, Kiss1, Kcnk10, Cldn4, Thoc5, Snx12, Dab2ip, Hebp2, ZNF395, Kcnab3, Gnb3, Adh7, Spic, Stk40, Tmem45a, Pot1a, Serpinb5,
Slc43a1, Cnga1, CYP4F8, Klk5, ZNF429, Miip, Orm2, Armc6, Serpinb9, Ccr3, Or8i2, Mrps5, Plin3, Azin2, Fundc2, Erc1, Map4k2, Pdhb, Nfrkb, ZNF831, Ddr2, Cfap263, Ppp6r2, Ppp1r8, Gata1,
Gstm1, Nutf2, Wnt7b, Or8b8, Catsper3, Actr10, Mpc1l, Cdk14, Ccdc17, Pik3ip1, Tex52, Dcaf12l2, Oit3, Cer1, Hipk4, Nckap1, Rce1, Unc93a, Ubqln1, Spint4, Rbpj, Or51b4, H2ab2, Rnf19b, Ehd2,
Ggt6, Il6, Mepe, Ppp1r14b, Nudcd2, Rgs7, Khnyn, Prss55, Slc20a2, Iqsec2, Asb4, TNFRSF10D, Tmem231, Pum2, Gimap4, Hspb3, Dcaf1, Alg8, Scyl3, Syf2, Dctd, Tnip1, Magel2, Cul4b, Gstm3,
Iqcf1, Cox8a, Farsb, Slc1a7, Agmo, Antxrl, Dcun1d4, Tcf7l2, Prr22, Calcoco2, Ak8, Catspere1, Eci1, Cubn, Nop9, Stra6, Tcaf2, Ttc23l, Get1, OR52E6, Cfh, Tom1l2, Fkbp5, Eva1c, Gpr142,
OR14A2, Lin9, Sfta2, Agtr1a, SLC60A2, Nelfe, OR52I1, Sri, Tulp1, Smim20, Slc39a13, Vill, Hnf1a, Rbp1, KHDC1L, Nsfl1c, Grk3, Fignl1, Man2b1, Gsg1, Pnpla3, Cdc34, Klhl31, Vps35l, Slc31a2,
Dennd2a, Foxr2, Mettl6, Glrx, Tarm1, Krt20, Ano7, Polr1a, Pi16, Nop56, Thoc2, Cd84, Magohb, Ncapg, Spink13, Clca1, Inhca, Msrb3, B3galt4, Qrsl1, Chi3l1, Prima1, Ms4a12, Trpm2, Hoxc11,
Nadsyn1, Wdcp, Sf3a3, Xaf1, Taf15, Odad3, Cnbp, Pon3, Lonrf2, Apobec4, Taf9, Rnls, Bdp1, Pabpc4, Phkg1, Ifnar2, Adrm1, Timm13, Ccm2, SLFN12L, Slc7a1, Atg4d, Plk4, Lefty1, Ndufab1,
Slc36a3, Nr3c1, Cryba4, MS4A4E, Or10p1, TCP10L, Rab18, Rpf2, Mphosph8, Socs3, Rgsl1, Caprin2, Tssk2, Rhoj, Afg2b, Alas1, Srebf2, Fbxo15, Gtsf1l, Or9k2, HLA-DOA, Agfg1, Ehf, Erp27, Psors1c2,
Gucy2f, OR8G3, Dnajb12, Edem2, Gca, Dtd2, Krt10, Atg5, Mob1b, Cdk19, TGIF2LY, Sack1d, Sfxn1, Or5k3, Pcdhb4, Xpo6, Fkbp15, Ighmbp2, Lipn, Nlrp4e, CYP4F12, Pfkp, Syngr2, Plekhb1, Slc25a17,
Pglyrp3, Gpkow, Cpxm1, Frmd8, Sdsl, Tirap, Hsp90ab1, Anxa3, F13b, Lrfn3, Agap2, Nasp, Cep85, Arhgap40, Chrne, Pax1, Tsc22d4, Fgf13, Itgb4, Smim44, Stk26, Pcdhga4, Cdk5rap1, Crebzf, Hhipl2,
Or52m1, Serpine2, Cpa5, Emilin2, Tmem248, Aldob, Def6, OR7G1, Cxcr2, Srp9, Zmym1, Ubl3, Prkab2, Ube2g1, CCL4L2, Cdc123, Crisp3, Wdr38, Tal2, Trim7, Ppef2, PPP1R2B, Hemk1, Arc, Myc, Bpifb2,
Mgst2, Hhipl1, Tspan31, Hook3, Ulk1, Flvcr1, Ripk3, Flnc, Tmprss5, Cdk15, Pax6, Gabra6, Nim1k, Hsd3b1, Dock2, Pth1r, Cplane2, Trim28, Cpsf3, Aadac, Erlin1, Mrps25, Cpsf4l, Ccdc175, Thra,
Or56a3, Lkaaear1, Plcxd1, Aadacl4, Leng8, Ankrd55, CYP4F2, Il2, Plppr3, Exosc4, Scml4, Sgpp2, Tnip2, SERPINB1, Slc38a1, Gpt, Dpagt1, Psmc3ip, Nxpe3, EOLA2, Traf7, Tex22, Apol7a, Snd1, Tyr, Rnf5,
Rps20, Il1a, Ston2, Cenpt, Sstr5, Smim40, Eif2s1, Hspbap1, Mtdh, Tmed5, Tuba4a, Nfatc2, Cyth1, Ttc5, Dcaf8, Gpr161, PNMA6F, Ugt1a7c, Ahcy, Or3a1, Usp2, Or5an1, Kpna7, Ndufaf8, Litafd,
Rfxank, Galr3, Ccdc201, Mrpl13, Ptpmt1, Ppp1r1b, Erich4, Nrip2, Slc4a1ap, Bdkrb1, Pgap2, Lgmn, Arl9, Chit1, Lrriq1, Bcor, Sox7, Calml4, Cabcoco1, Pecam1, Ociad2, Oip5, Cd93, H13, Sox8,
Rarg, Hsd17b14, Capn2, Clasp1, Sp140, E2f2, Tmem125, Akna, Prkx, Pcsk9, Slc45a1, Mpp4, Mdc1, Pi15, Ctxnd1, CYP2F1, Mmp27, Telo2, Cers1, Plin4, Itgax, Slc8a1, Dnah6, Il1r1, Septin12,
Sltm, Corin, Fcmr, Tmem106a, Acer3, Apobr, Gpx3, Smg5, Dnmt3b, Dsc3, OR10AG1, CYP2A7, Ucma, Gfra1, P2ry1, Zcchc12, Atp5po, Rtl9, Fam174c, Rdh8, Maoa, Phgdh, Nudt5, Scpppq1, Mocs1,
Gpr146, Fyco1, Slc7a11, Mrgprx1, Pgp, Rexo2, Mageb18, Ccnd3, UGT1A3, Tmem63c, Ramac, Morf4l1, Ms4a14, Hephl1, Ccdc159, Ccdc174, Aar2, Cep162, HLA-DQB2, Kdm4a, Prr14, Minpp1, Dnase2a, Zfp583, Capns1,
Pgam2, Eqtn, Klk6, Cybrd1, Rpl36al, Gprc6a, Rps15a, Or52l1, POLR2J3, Vps16, Pou2af2, Prm3, Glt8d2, Dnah17, Rnf39, A3galt2, Rassf1, Nup98, Sap18, Soat2, Dmgdh, Rsad1, Mios, OR4X1, Sirpb1a,
Sub1, Aamp, Triqk, Tpr, Ppy, Or11h4, Gzmm, Rnft2, Wdr35, Eya2, Pitrm1, Apoa1, NLRP2B, Angptl7, Ift22, Kics2, Rxfp4, Xrn2, Adck1, Smim38, Sema6c
